hsa-miR-450b-3p
Homo sapiens, Harmonizome dataset TargetScan Predicted Conserved microRNA Targets

Link: http://www.targetscan.org/cgi-bin/targetscan/vert_70/targetscan.cgi?mirg=hsa-miR-450b-3p
Set type: microRNA
Association: target gene-microRNA associations predicted using conserved miRNA seed sequences
Measurement: association by computational motif search

Genes (101):
- CCDC92 (coiled-coil domain containing 92)
- GAP43 (growth associated protein 43)
- HEY2 (hes related family bHLH transcription factor with YRPW motif 2)
- RNF175 (ring finger protein 175)
- TNFRSF1B (TNF receptor superfamily member 1B)
- PPIE (peptidylprolyl isomerase E)
- KDM4C (lysine demethylase 4C)
- SPRING1 (SREBF pathway regulator in golgi 1)
- SLC25A32 (solute carrier family 25 member 32)
- RALY (RALY heterogeneous nuclear ribonucleoprotein)
- PIP5K1A (phosphatidylinositol-4-phosphate 5-kinase type 1 alpha)
- CCDC22 (CCC complex scaffolding subunit CCDC22)
- CSRNP2 (cysteine and serine rich nuclear protein 2)
- C11orf58 (chromosome 11 open reading frame 58)
- TPBGL (trophoblast glycoprotein like)
- SHPK (sedoheptulokinase)
- CCNG2 (cyclin G2)
- POU2F3 (POU class 2 homeobox 3)
- KCNA5 (potassium voltage-gated channel subfamily A member 5)
- SP8 (Sp8 transcription factor)
- CCNJ (cyclin J)
- UCP2 (uncoupling protein 2)
- PGK1 (phosphoglycerate kinase 1)
- ISOC2 (isochorismatase domain containing 2)
- SDC4 (syndecan 4)
- COMMD9 (COMM domain containing 9)
- PAK2 (p21 (RAC1) activated kinase 2)
- SLC36A2 (solute carrier family 36 member 2)
- HP1BP3 (heterochromatin protein 1 binding protein 3)
- SP7 (Sp7 transcription factor)
- MKLN1 (muskelin 1)
- EDN3 (endothelin 3)
- ABHD15 (abhydrolase domain containing 15)
- MYCL (MYCL proto-oncogene, bHLH transcription factor)
- MARCKS (myristoylated alanine rich protein kinase C substrate)
- BUB3 (BUB3 mitotic checkpoint protein)
- FRMPD4 (FERM and PDZ domain containing 4)
- GSTA4 (glutathione S-transferase alpha 4)
- TSTD2 (thiosulfate sulfurtransferase like domain containing 2)
- FNDC10 (fibronectin type III domain containing 10)
- LMO4 (LIM domain only 4)
- BRCA1 (BRCA1 DNA repair associated)
- STARD10 (StAR related lipid transfer domain containing 10)
- EMILIN3 (elastin microfibril interfacer 3)
- CUEDC2 (CUE domain containing 2)
- ATXN1L (ataxin 1 like)
- CTNNB1 (catenin beta 1)
- COPS2 (COP9 signalosome subunit 2)
- TSPAN1 (tetraspanin 1)
- HNRNPA0 (heterogeneous nuclear ribonucleoprotein A0)
- NPAS4 (neuronal PAS domain protein 4)
- GPBP1L1 (GC-rich promoter binding protein 1 like 1)
- ZNF24 (zinc finger protein 24)
- HS3ST4 (heparan sulfate-glucosamine 3-sulfotransferase 4)
- KPNA6 (karyopherin subunit alpha 6)
- FLJ45513 (uncharacterized LOC729220)
- PBRM1 (polybromo 1)
- FOXP1 (forkhead box P1)
- STXBP5L (syntaxin binding protein 5L)
- KDSR (3-ketodihydrosphingosine reductase)
- SRL (sarcalumenin)
- MMAB (metabolism of cobalamin associated B)
- CBX2 (chromobox 2)
- KCTD16 (potassium channel tetramerization domain containing 16)
- SCML2 (Scm polycomb group protein like 2)
- TINAGL1 (tubulointerstitial nephritis antigen like 1)
- NOVA1 (NOVA alternative splicing regulator 1)
- ZNF618 (zinc finger protein 618)
- SNPH (syntaphilin)
- GRIA1 (glutamate ionotropic receptor AMPA type subunit 1)
- TNPO1 (transportin 1)
- MXD4 (MAX dimerization protein 4)
- KCNN3 (potassium calcium-activated channel subfamily N member 3)
- CLIP3 (CAP-Gly domain containing linker protein 3)
- ST8SIA3 (ST8 alpha-N-acetyl-neuraminide alpha-2,8-sialyltransferase 3)
- MBOAT2 (membrane bound glycerophospholipid O-acyltransferase 2)
- SP1 (Sp1 transcription factor)
- CLCC1 (chloride channel CLIC like 1)
- NPTX1 (neuronal pentraxin 1)
- LPCAT2 (lysophosphatidylcholine acyltransferase 2)
- KMT2D (lysine methyltransferase 2D)
- LIN54 (lin-54 DREAM MuvB core complex component)
- MYO10 (myosin X)
- SENP1 (SUMO specific peptidase 1)
- CCSER2 (coiled-coil serine rich protein 2)
- ZBTB4 (zinc finger and BTB domain containing 4)
- INSR (insulin receptor)
- EPHA7 (EPH receptor A7)
- TTC28 (tetratricopeptide repeat domain 28)
- ZBED4 (zinc finger BED-type containing 4)
- TRARG1 (trafficking regulator of GLUT4 (SLC2A4) 1 (gene/pseudogene))
- HIP1 (huntingtin interacting protein 1)
- PRR14L (proline rich 14 like)
- ITCH (itchy E3 ubiquitin protein ligase)
- SRSF1 (serine and arginine rich splicing factor 1)
- MAPK1 (mitogen-activated protein kinase 1)
- POU2F1 (POU class 2 homeobox 1)
- MBNL3 (muscleblind like splicing regulator 3)
- TRABD2B (TraB domain containing 2B)
- KLHL18 (kelch like family member 18)
- TMEM178B (transmembrane protein 178B)
